Mast cells, Breast
Mus musculus, singleCellBase

Papers: A bioorthogonal system reveals antitumour immune function of pyroptosis
Tissue: Breast

Markers, PMID 32188939 (4):
- Mcpt8 (mast cell protease 8)
- Gata2 (GATA binding protein 2)
- Cpa3 (carboxypeptidase A3, mast cell)
- Cd200r3 (CD200 receptor 3)
